Organism: Gallus gallus
Source: Gene Ontology annotations
Aspect: molecular function
Evidence codes: IEA electronic annotation

Genes annotated directly (1):
- PDE3A (phosphodiesterase 3A): enables, IEA

GO term: 3',5'-cGMP-inhibited cyclic-nucleotide phosphodiesterase activity
Catalysis of the reaction: nucleoside 3',5'-cyclic phosphate + H2O = nucleoside 5'-phosphate; catalytic activity is decreased in the presence of cGMP.
Identifier: GO:0004119
Parent terms: is a 3',5'-cyclic-nucleotide phosphodiesterase activity
